Organism: Homo sapiens
Source: Enrichr library PanglaoDB Augmented 2021
Set type: marker genes of a cell type
Resource: https://panglaodb.se/

Genes (127):
ADGRF4, ALDH3B2, ANXA8, ANXA8L1, AQP3, B3GNT3, C19orf33, C1orf116, C6orf132, CALML3, CALML5, CBLC, CCL2, CD24, CDSN, CLCA2, COL17A1, CRCT1, CST6, CXCL1, DMKN, DSC3, DSG3, DUOXA1, EHF,
ENTPD2, EVPL, FAM25A, FGF5, FGFBP1, FLG, FOXN1, FST, FXYD3, GJB3, GJB4, GJB5, GPR87, GRHL3, ICAM1, IGFL1, IL13RA1, IL22RA1, IRF3, ITGB4, IVL, KLF5, KLK5, KLK8, KPRP,
KRT1, KRT10, KRT13, KRT14, KRT15, KRT16, KRT16P3, KRT16P6, KRT17, KRT36, KRT4, KRT5, KRT6A, KRT6B, KRT6C, KRT7, KRT78, KRT80, KRT84, KRTDAP, LAD1, LAMA5, LAMB3, LAMC2, LCE3D,
LCE3E, LCN2, LGALS7, LGALS7B, LIPK, LY6D, LYPD3, MST1R, NECTIN4, NGFR, OVOL1, PADI1, PERP, PGLYRP3, PI3, PKP1, PKP3, PLEC, PPP1R13L, PRSS22, RAET1L, REL, RIPK4, RNASE7, S100A14,
S100A2, S100A7, SACK1B, SBSN, SCEL, SDR16C5, SERPINB13, SERPINB3, SERPINB4, SERPINB5, SERPINB7, SFN, SGPP1, SIRT7, SLURP1, SPRR1A, SPRR1B, SPRR2A, SPRR2D, SPRR2E, SYT8, TACSTD2, TFAP2A, TGM1, TNS4,
TRIM29, WFDC5

Gene list: Keratinocytes
